GAD Gene-Disease Associations
Organism: Homo sapiens
Source: Harmonizome
Gene-disease associations curated from genetic association studies

TGFB1 (gestational trophoblastic neoplasms)
GSTM1, GSTT1 (adenocarcinoma; carcinoma, large cell; carcinoma, small cell; carcinoma, squamous cell; lung neoplasms; neoplasm of lung ; small cell carcinoma of lung; squamous cell carcinoma; disease cluster belonging to disease group cancer (Genetic Association Database))
CYP19A1 (obesity; natural menopause; pof - premature ovarian failure; polycystic ovarian syndrome; polycystic ovary syndrome; primary ovarian insufficiency; puberty, delayed; puberty, precocious; thrombophilia; tobacco use disorder; disease cluster belonging to disease group metabolic (Genetic Association Database))
CYP2C9, F2, F5, VKORC1 (blood coagulation disorders, inherited)
JAK2, MPL (primary myelofibrosis; A myeloma that is located_in the bone marrow which results_in bone marrow being replaced by fibrous (scar) tissue. (Human Disease Ontology, DOID_4971))
MBL2 (hepatitis b, chronic; liver failure; disease cluster belonging to disease group infection (Genetic Association Database))
GAS6 (sticky platelet syndrome; disease cluster belonging to disease group hematological (Genetic Association Database))
F2 (arteriosclerosis; thrombophilia; thrombosis; disease cluster belonging to disease group cardiovascular (Genetic Association Database))
SELE (aggressive periodontitis; chronic periodontitis; dental plaque; gingival hemorrhage; periodontal attachment loss; periodontal pocket; periodontitis; disease cluster belonging to disease group immune (Genetic Association Database))
IL1R1, IL4R, LMO2 (hodgkin lymphoma; A lymphoma that is marked by the presence of a type of cell called the Reed-Sternberg cell. (Human Disease Ontology, DOID_8567))
ACE (erectile dysfunction; metabolic syndrome x; disease cluster belonging to disease group metabolic (Genetic Association Database))
HLA-DRB1, PER3 (delayed sleep phase syndrome.; disease cluster belonging to disease group neurological (Genetic Association Database))
ACE (hypertension; polycythemia; disease cluster belonging to disease group unknown (Genetic Association Database))
APOE (colonic neoplasms; colorectal neoplasms; rectal neoplasms; disease cluster belonging to disease group cancer (Genetic Association Database))
APOA5 (cholesterol, ldl; c-reactive protein; triacylglycerol; disease cluster belonging to disease group metabolic (Genetic Association Database))
PPARG (diabetes mellitus type ii; diabetes mellitus, type 2; hypertension; obesity; disease cluster belonging to disease group metabolic (Genetic Association Database))
HFE (anemia, aplastic; aplastic anemia; myelodysplastic syndromes; preleukemia; disease cluster belonging to disease group cancer (Genetic Association Database))
TNF (apoplexy; brain infarction; stroke; disease cluster belonging to disease group cardiovascular (Genetic Association Database))
APOE (alzheimer disease; psychomotor agitation; disease cluster belonging to disease group neurological (Genetic Association Database))
MMP2 (gastric cardia adenocarcinoma)
PLA2G4A (diabetes, type 2; lipids; glucose; disease cluster belonging to disease group metabolic (Genetic Association Database))
F7 (factor vii deficiency; hemorrhage; disease cluster belonging to disease group unknown (Genetic Association Database))
ACE (hypertension, pulmonary; kidney diseases; scleroderma, systemic; disease cluster belonging to disease group cardiovascular (Genetic Association Database))
VDR (carcinoma, papillary, follicular; thyroid neoplasms; disease cluster belonging to disease group cancer (Genetic Association Database))
BCHE (late-onset ad; disease cluster belonging to disease group other (Genetic Association Database))
CTLA4 (autoimmune diseases; calculi; pancreatitis, chronic; recurrence; disease cluster belonging to disease group immune (Genetic Association Database))
EPHX1, XRCC1 (carcinoma, hepatocellular; hepatitis; liver neoplasms; disease cluster belonging to disease group cancer (Genetic Association Database))
CYP2D6, DRD2, HTR2C (basal ganglia diseases)
BCL2, CDKN1A, GNAS, MDM2, PTEN, TP53 (neoplasm recurrence, local; prostatic neoplasms; disease cluster belonging to disease group cancer (Genetic Association Database))
RRM1 (adenocarcinoma; carcinoma, large cell; carcinoma, non-small-cell lung; carcinoma, squamous cell; lung neoplasms; neoplasm of lung ; squamous cell carcinoma; disease cluster belonging to disease group cancer (Genetic Association Database))
